Organism: Homo sapiens
Source: miEAA, GO Annotations indirect mature

microRNAs (16):
- hsa-let-7c-3p
- hsa-miR-1-3p
- hsa-miR-152-3p
- hsa-miR-29a-3p
- hsa-miR-29a-5p
- hsa-miR-31-5p
- hsa-miR-3177-5p
- hsa-miR-335-5p
- hsa-miR-371a-3p
- hsa-miR-372-3p
- hsa-miR-373-3p
- hsa-miR-4704-3p
- hsa-miR-493-3p
- hsa-miR-501-5p
- hsa-miR-511-3p
- hsa-miR-9-5p

microRNA set: negative regulation of mesodermal cell fate specification (GO:0042662)
